Gene list: ionotropic glutamate receptor binding (GO:0035255)
Species: Caenorhabditis elegans
Database: WormEnrichr library Coexpression Predicted GO Molecular Function 2018
Set type: genes predicted for the term from their co-expression with genes already linked to it

Genes (94):
aat-3, mig-15, cwn-1, swan-1, air-2, lgl-1, epg-7, ldb-1, R09E10.5, hst-3.2, lsy-2, ebax-1, hmg-1.2, abl-1, F14B4.1, cdc-25.2, nab-1, pak-1, wnk-1, C56E6.2, peli-1, dpy-27, lag-1, egl-30, cfz-2,
ogt-1, sup-26, syg-2, alg-2, rgs-7, ttyh-1, cst-1, eya-1, ptrn-1, chd-3, syd-9, sor-1, unc-5, let-526, atf-6, htz-1, mig-10, jmjd-3.1, mbk-2, fox-1, pkn-1, nrde-3, syd-2, cam-1, suf-1,
cdl-1, alg-1, snx-27, pmk-1, cyy-1, sop-2, pha-4, src-1, myrf-2, mec-8, thum-3, inx-3, mgl-1, atf-2, F47G4.4, efn-4, grdn-1, ceh-20, snf-1, hmp-1, pbrm-1, hbl-1, unc-37, cdc-14, gldi-4,
cbp-1, ham-3, ceh-44, egl-27, osg-1, magi-1, hlh-2, ptp-3, dsh-1, nsy-1, rabr-1, ags-3, mig-2, F40F4.7, daf-19, let-19, cht-1, egl-46, ife-4
